Set: JEG-3
Species: Homo sapiens
Database: Harmonizome dataset COSMIC Cell Line Gene Mutation Profiles
Set type: cell line
Association: gene-cell line associations by mutation of gene in cell line
Measurement: gene mutation by data aggregation

Genes (676):
AGAP2, FLG2, SLC39A5, NPFFR1, GNS, KMT2D, POTEC, TNFRSF25, KDM4C, DPT, CHN2, ATP8B4, FRMD4A, SPTBN5, DEFB118, ARHGAP44, XRN2, ZMYM3, MYOM3, HDDC3, ABCB4, HIP1, VPS13A, POU2F1, NOC4L,
PSD, GUCY1A2, TPO, SEPTIN9, PPID, COG1, CBY2, PHLPP1, PLCH1, TTC17, RGS5, LAMA1, NDN, PBRM1, STRC, FBXL2, UBE2J1, MIS18BP1, TJP2, ENTPD8, NLRP5, ANAPC2, DNAH11, SEMA7A, COL5A1,
FXYD7, CNTLN, SGPL1, FOXL2, DECR1, DNAH7, FTL, RHBDL1, EP400, NCOA2, FLNB, GRAMD2A, SVIL, TMEM132E, NYNRIN, ATP5F1C, CEP89, GRIN2A, CCDC91, SCRIB, MLXIP, CREBBP, ADGRA3, HAP1, GTSE1,
SGSM1, PER1, MFSD6, ITIH3, USP34, DVL1, ZACN, THAP4, INPP5E, PYGB, ITPRIP, RPRD2, USHBP1, GOLPH3, HYDIN, CCL22, GZMM, SLC9A4, PLAAT5, GNAS, ANKRD11, DNMT3A, BRD4, PAPPA, MIDN,
UNC13C, SVEP1, HK1, UGT1A6, RFTN2, FGA, PHRF1, OR1J4, PITPNM1, SERPINH1, TYRP1, CYLC1, TPSB2, CDH12, CDX4, KLRB1, USP31, NCK2, IL15RA, CNIH3, FLNC, CHD9, SCRN2, NTF4, PKLR,
ZNF627, BRAP, TMPRSS12, GDPD3, ZNF653, AOAH, FNDC7, PCNX2, TTN, SLF2, XPNPEP3, SMARCC1, PLCL1, AFF4, FTMT, RCN3, KRT79, CCNE1, DLG2, OR4F15, SATB1, ARHGEF9, KCNT1, SH3PXD2B, TUBA1B,
DNAH6, HS6ST2, NLRP2, EEFSEC, HMOX1, GPT2, DTX1, SYT5, MSI2, TNXB, LPIN3, SETD1A, MAP3K21, KIF5B, ABCA13, PGAP2, CDK5RAP2, SPTBN1, PRSS54, CEACAM4, H4C5, PROX2, PDS5A, SLITRK5, DNAH17,
TCHH, UGT2B7, FBXL4, APC, DNAH14, RYR2, MUC5AC, FNIP1, PPP1R26, LRRK2, PRPH2, LILRA1, TMEM26, BCKDHA, TTC39B, KIF13A, SYT15, ILDR2, TTC27, LRP1B, UGT2A1, TAF1D, SLC12A2, HTR3E, LRRC4C,
FMNL2, NRG1, AHNAK2, ANKHD1-EIF4EBP3, MYO15A, ADD1, XIRP2, TTPAL, PSD3, PHACTR2, SPPL2C, ATP1A2, MYBBP1A, EXD2, TNK1, IFT74, OR4C11, PTPN11, CYTH4, ANO8, SNTA1, GRK6, AGFG1, RFC4, ZNF365,
DSCAM, ST7L, SOX6, GNL3L, VWA8, SEC31B, MTFR2, POGZ, POLR3A, SCNN1D, CSRNP3, SERPINB11, TIGD2, FBP1, ZDHHC8, SPINK5, ZFHX4, CYP2D6, SERPINB6, IFNA14, MAGEC1, ST18, LRPPRC, OSBPL5, APLP1,
MYH14, UVRAG, SP110, GSE1, VAC14, HECW2, ZNF607, TENM2, NICN1, ITPRID1, CRYGC, ZBTB47, NOBOX, ZNF341, CAMSAP1, PARP1, PACS1, KCTD18, PEX3, FAT4, BCAN, ACOX3, FAM151A, MGRN1, PRAMEF11,
SLC1A4, ACADL, TCF20, PRR16, S1PR2, BMP2KL, ZNF530, OR9G1, AKAP13, ZSCAN5B, PAAF1, MROH2B, TMTC4, COL6A3, TBX15, KCNH7, TNN, AADACL4, AIM2, ZNF292, C4B, OR5D14, RARB, RET, FABP6,
CDH23, ZNF467, FAM177A1, FOXB2, IRX4, ADGRE2, SOX11, TGIF2LX, ZNF616, CCDC73, TMEM177, TTC14, ZBTB38, LILRA6, RUSC2, ELAPOR1, ADGRF5, TM9SF4, SALL1, MAP3K13, BRAT1, DRC11, MAP1A, COL27A1, KIR2DL3,
NOTCH1, APBB3, CDH6, MTIF2, CC2D1B, ZNF777, DPP3, BSN, SULT1A1, FAM90A1, CER1, CTSA, TOMM40, HERC4, SLC1A2, ZNF142, BSCL2, PNCK, COQ3, SAAL1, MAP3K5, HEY2, MYH6, ASPM, PIK3CD,
UNC13A, GRID1, SPHKAP, ANAPC16, SNX1, KIF1C, MUC5B, EID3, TBC1D1, GNB4, CACNA1S, RSPH4A, ADGRV1, KANK4, DTX4, RGPD4, TMEM63C, TBC1D15, ITGAD, KCNK18, MED18, PPIG, PUS10, TUBGCP2, DHTKD1,
PPFIA2, ABHD14B, HPS6, UTRN, RYR3, RHOC, SON, SPAG8, CORIN, KRT71, GLCE, USP29, APBA1, TAMALIN, GABRR2, HEATR5A, DMBT1, VWA3A, TMBIM1, BRINP3, KLB, PITRM1, FUNDC2, COG4, RIPOR2,
ADCY3, RANBP6, UBE2O, ELANE, SFMBT2, GPALPP1, COL4A4, OR10H4, FAM161B, POU2F3, TP63, PLXNA4, RAD23A, NBAS, KRT8, BRWD1, TTI1, SUMO2, MEOX2, GGT7, CERS2, LRRC36, SLITRK1, C1QTNF3, FLRT2,
EPB41L1, MCF2, TAOK2, UNC80, EDA, BMP5, WDR90, CDC42BPB, PTPRT, ZNF48, OR2AT4, KRTCAP2, PMPCA, SP2, COL4A1, GJC1, HFM1, ANKHD1, ALMS1, TRPM6, HECTD1, GSTZ1, NUS1, NAALADL2, OTUD7A,
VANGL1, MCM5, PCLO, POM121C, TAS2R40, TEX264, WDR37, CUBN, VCAN, GRK2, LYST, MKS1, SPTBN2, LRRIQ1, CTSK, SPTAN1, SPAG16, DHRS7C, ALG14, ZCCHC14, OR2D3, AEBP1, HMCN1, CCDC74A, GNB3,
OR10V1, CELSR2, C4A, DNAH5, LIPK, GDNF, CAPN6, MYH1, EIF3L, CACFD1, TMEM130, KIAA1671, RNF133, ISM1, KANSL1, SYN1, NOVA1, NXN, SPNS3, GPD2, ZNF487, ADCK5, OLFM1, STXBP5L, FADD,
SPATA31D4, CHRNE, SKIC3, ITM2A, OR4C46, PLG, ZFAT, MAP4K5, KRTAP20-2, KLHL4, MLH3, CARD6, DUS2, KIF4A, SLC25A35, CACNA2D1, LRP2, IL6, DDI1, PPARD, SEC61A2, MYH15, SPATA31D1, TOB2, LATS1,
RAD23B, ANKRD34B, HPRT1, ADAMDEC1, KCTD19, AMY2B, CMYA5, TTC28, OVGP1, TMCC1, PDE5A, G6PD, OR10R2, HNF4G, RASA3, ZFP37, MESD, PCNX4, TBC1D31, ROBO2, CFTR, MKNK2, GTF2F1, TOR1B, ZNF583,
PTX3, NMI, ZC3H13, PARD3, HEATR4, DSC2, EFCAB6, PCDH20, GIGYF2, APOC1, CAPRIN2, ZSCAN5A, AOX1, NPIPB15, MARF1, DND1, ICE2, GRIN2B, OR10G7, LMOD2, DKKL1, OR4A5, MAGEA3, ADAMTSL2, IMPG2,
FZD8, SYT16, UPB1, SLC25A40, PRELP, GP1BA, ATR, EDC4, MYLK, GPR61, GTF2A1, PDZRN3, LCA5L, RSRC1, GIMAP7, HEATR1, LEMD3, LIMA1, TMEM132D, NCAN, OTUD4P1, BCAR3, THSD7B, MTPAP, ABCA3,
FHOD3, TMEM43, HDGFL3, COL3A1, CFAP58, WDR59, FMN1, NPR1, PCDH10, ERN2, TOP2B, N4BP1, MEIS2, ELMO3, NBEAL1, HUWE1, ITPRID2, DAO, RBM19, CNOT12, SSX7, DCBLD1, CDON, SMTNL2, KRR1,
MS4A6A, VPS13C, DNAH9, STARD13, ZNF335, RPS16, NLRP1, ZNF732, ANK3, DLX2, ABLIM2, SRGAP3, CCR2, RAB40AL, SORBS1, ZNF98, ERBB4, SERPINE1, CRTC2, CDC42BPA, ZNF699, BBS10, SLC35G2, FAM47B, EIF3M,
POPDC1, ANKFY1, SLC12A9, SLC1A1, HERC1, ZNF30, DHRS2, NBEAL2, EXOSC2, TDRD1, DCHS2, PODN, ENTR1, IL3, AGBL1, RTL1, NID2, TBX18, FXN, DCAF5, MRGPRX3, EDEM1, SLC18A2, PDLIM7, KALRN,
BMPR1B
